Gene group: CST complex
Organism: Homo sapiens
Source: HGNC gene groups
The CST complex localizes specifically to single-stranded telomeric DNA, including the telomeric overhang. In yeast this complex is involved in chromosome end capping and telomere length regulation. The capping properties of CST may be dispensable in vertebrates in vivo due to the presence of the shelterin complex, which also caps chromosome ends.   There is evidence to suggest that the CST complex rescues stalled replication forks under conditions of replication stress.    References: PMID:27239262, PMID:27487043, PMID:22763445.
Identifier: HGNC group 1343

Members (3):
- CTC1 (CST telomere replication complex component 1)
- STN1 (STN1 subunit of CST complex)
- TEN1 (TEN1 subunit of CST complex)
